GO term: post-translational protein modification
Species: Macaca mulatta
Database: Gene Ontology annotations
Description: The process of covalently altering one or more amino acids in a protein after the protein has been completely translated and released from the ribosome.
Identifier: GO:0043687
Synonyms: post-translational amino acid modification; post-translational modification; posttranslational amino acid modification; posttranslational modification; posttranslational protein modification; PTM
Parent terms: is a protein modification process
Child terms with annotated genes: protein poly-ADP-ribosylation (5); protein auto-ADP-ribosylation (10); protein modification by small protein conjugation or removal (735)
Aspect: biological process
Further genes annotated only to more specific terms: 742
Evidence codes: IBA biological aspect of ancestor; IEA electronic annotation

Genes annotated directly (2):
- STT3A (STT3 oligosaccharyltransferase complex catalytic subunit A): involved in, IBA
- STT3B (STT3 oligosaccharyltransferase complex catalytic subunit B): involved in, IBA; IEA

Genes annotated directly: involved in, IEA (21):
- ATG5 (autophagy related 5)
- AURKB (aurora kinase B)
- BAZ1B (bromodomain adjacent to zinc finger domain 1B)
- CCNA2 (cyclin A2)
- DCAF1 (DDB1 and CUL4 associated factor 1)
- HLCS (holocarboxylase synthetase)
- JAK2 (Janus kinase 2)
- MAP3K12 (mitogen-activated protein kinase kinase kinase 12)
- METAP1D (methionyl aminopeptidase type 1D, mitochondrial)
- NAA50 (N-alpha-acetyltransferase 50, NatE catalytic subunit)
- PADI4 (peptidyl arginine deiminase 4)
- PDF (peptide deformylase, mitochondrial)
- PKN1 (protein kinase N1)
- RHBDD1 (rhomboid domain containing 1)
- RPS6KA4 (ribosomal protein S6 kinase A4)
- RPS6KA5 (ribosomal protein S6 kinase A5)
- SIRT2 (sirtuin 2)
- SUMF1 (sulfatase modifying factor 1)
- TPST1 (tyrosylprotein sulfotransferase 1)
- USP34 (ubiquitin specific peptidase 34)
- ZDHHC9 (zinc finger DHHC-type palmitoyltransferase 9)
